Organism: Homo sapiens
Source: Harmonizome dataset HMDB Metabolites of Enzymes
Set type: metabolite
Association: protein-metabolite associations by manual literature curation
Measurement: association by literature curation

Genes (34):
APOA1 APOA4 APOA5 APOB APOC3 APOE CD36 CEL CES1 CETP CPT1A CPT1B CPT2 DGAT1 DGAT2 LIPA LIPC LIPE LIPF LIPG LPL MGLL MOGAT1 MOGAT2 MOGAT3
MTTP P4HB PLB1 PNLIP PNLIPRP1 PNLIPRP2 PNPLA3 PNPLA4 SLC27A1

Gene list: TG(18:1(9Z)/20:3n6/18:3(9Z,12Z,15Z))
Link: http://www.hmdb.ca/metabolites/HMDB50074
